# PMC9908891-41598 2023 29529 MOESM3 ESM.xlsx-Up Regulated-Gene Symbol

Organism: Homo sapiens
Source: Enrichr library Rummagene signatures
Set type: gene sets mined from supplementary tables of open-access papers
Resource: https://rummagene.com/

Labelled up (36):
TMPRSS13, ODAD4, PSME4, PYY, TEKT3, ALDOB, IDH3G, PYY3, AKAP4, GLB1L, KRT6C, CSNK2A1, HAGH, KRT18, KRT17, ACADS, CSNK2A3, ANG, GALK1, H2AC20, TEKT5, KRT222, KRT14, H2BC1, SOD3,
ATP6V1E2, ISCU, KRT6B, H2AJ, KRT20, ZC2HC1B, HMOX2, KRT19, KRT6A, NFS1, ITIH2

Study: PMC9908891
